phospholipid translocation
Homo sapiens, Harmonizome dataset GO Biological Process Annotations 2015

The movement of a phospholipid molecule from one leaflet of a membrane bilayer to the opposite leaflet. (Gene Ontology, GO_0045332)

Link: http://amigo.geneontology.org/amigo/term/GO:0045332
Set type: biological process

Genes (19):
- ATP8B2 (ATPase phospholipid transporting 8B2)
- ATP8A2 (ATPase phospholipid transporting 8A2)
- ATP11B (ATPase phospholipid transporting 11B (putative))
- ATP8B1 (ATPase phospholipid transporting 8B1)
- ATP9B (ATPase phospholipid transporting 9B)
- ATP8B3 (ATPase phospholipid transporting 8B3)
- ATP8B4 (ATPase phospholipid transporting 8B4 (putative))
- CDC50A (cell division cycle 50 P4-ATPase accessory subunit A)
- ABCA1 (ATP binding cassette subfamily A member 1)
- KCNN4 (potassium calcium-activated channel subfamily N member 4)
- ATP10A (ATPase phospholipid transporting 10A (putative))
- ATP11C (ATPase phospholipid transporting 11C (ATP11C blood group))
- ATP8A1 (ATPase phospholipid transporting 8A1)
- ATP11A (ATPase phospholipid transporting 11A)
- ABCA4 (ATP binding cassette subfamily A member 4)
- ATP10B (ATPase phospholipid transporting 10B (putative))
- ATP10D (ATPase phospholipid transporting 10D (putative))
- ATP9A (ATPase phospholipid transporting 9A)
- P2RX7 (purinergic receptor P2X 7)
